Organism: Mus musculus
Source: miEAA, TransmiR Transcription factors precursor

microRNAs (2):
mmu-mir-23a mmu-mir-324

microRNA set: Nfatc3
